# Lipoma

Organism: Homo sapiens
Source: Human Phenotype Ontology gene annotations

Benign neoplasia derived from lipoblasts or lipocytes of white or brown fat. May be angiomatous or hibernomatous.

Genes with this phenotype in their diseases (20):
- VANGL1 (VANGL planar cell polarity protein 1): neural tube defects, susceptibility to (OMIM:182940)
- APC (APC regulator of Wnt signaling pathway): Familial adenomatous polyposis (ORPHA:733, very rare)
- MSTO1 (misato mitochondrial distribution and morphology regulator 1): Mitochondrial myopathy-cerebellar ataxia-pigmentary retinopathy syndrome (ORPHA:502423, frequent)
- TAF1 (TATA-box binding protein associated factor 1): X-linked intellectual disability-global development delay-facial dysmorphism-sacral caudal remnant syndrome (ORPHA:480907, occasional)
- SMARCB1 (SWI/SNF related BAF chromatin remodeling complex subunit B1): Full schwannomatosis (ORPHA:93921, occasional)
- FGFR1 (fibroblast growth factor receptor 1): encephalocraniocutaneous lipomatosis (OMIM:613001)
- MAD1L1 (mitotic arrest deficient 1 like 1): mosaic variegated aneuploidy syndrome 7 with inflammation and tumor predisposition (OMIM:620189, 1/1)
- COQ6 (coenzyme Q6, monooxygenase): Full schwannomatosis (ORPHA:93921, occasional)
- AKT1 (AKT serine/threonine kinase 1): Proteus syndrome (OMIM:176920); Proteus syndrome (ORPHA:744, very frequent)
- LZTR1 (leucine zipper like post translational regulator 1): Full schwannomatosis (ORPHA:93921, occasional)
- NF2 (NF2, moesin-ezrin-radixin like (MERLIN) tumor suppressor): Full schwannomatosis (ORPHA:93921, occasional)
- TBXT (T-box transcription factor T): neural tube defects, susceptibility to (OMIM:182940)
- FUZ (fuzzy planar cell polarity protein): neural tube defects, susceptibility to (OMIM:182940)
- RPL10 (ribosomal protein L10): X-linked intellectual disability-cerebellar hypoplasia-spondylo-epiphyseal dysplasia syndrome (ORPHA:459070, occasional)
- PTEN (phosphatase and tensin homolog): Cowden syndrome (ORPHA:201, frequent); Bannayan-Riley-Ruvalcaba syndrome (ORPHA:109, very frequent)
- CDC73 (cell division cycle 73): Parathyroid carcinoma (ORPHA:143, very rare); Hyperparathyroidism-jaw tumor syndrome (ORPHA:99880, very rare)
- VANGL2 (VANGL planar cell polarity protein 2): neural tube defects, susceptibility to (OMIM:182940)
- PPP2R5C (protein phosphatase 2 regulatory subunit B'gamma): Houge-Janssens syndrome 4 (OMIM:621185, 1/1)
- NF1 (neurofibromin 1): neurofibromatosis type 1 (OMIM:162200, 9/328)
- PIK3CA (phosphatidylinositol-4,5-bisphosphate 3-kinase catalytic subunit alpha): CLOVES syndrome (OMIM:612918, 6/6); Segmental progressive overgrowth syndrome with fibroadipose hyperplasia (ORPHA:314662, frequent)

Further genes annotated to more specific terms (6):
- ALX3 (ALX homeobox 3)
- HOXA13 (homeobox A13)
- MNX1 (motor neuron and pancreas homeobox 1)
- RNU5B-1 (RNA, U5B small nuclear 1)
- TRAPPC14 (trafficking protein particle complex subunit 14)
- ZRSR2 (zinc finger CCCH-type, RNA binding motif and serine/arginine rich 2)

Identifier: HP:0012032
Synonyms: Fatty lump; Noncancerous fatty lump
Parent terms: is a Lipomatous tumor
Child terms with annotated genes: Frontal cutaneous lipoma (1); Lipoma of the tongue (1); Spinal lipoma (6)
